very long chain acyl-CoA dehydrogenase deficiency
Homo sapiens, GenCC gene-disease validity submissions

Identifier: MONDO:0008723

Genes (1):
- ACADVL (acyl-CoA dehydrogenase very long chain): definitive (autosomal recessive, ClinGen) PMID:1730632 PMID:7668252; strong (autosomal recessive, Labcorp Genetics (formerly Invitae)) PMID:201475 PMID:9973285; supportive (autosomal recessive, Orphanet) PMID:20301763; definitive (autosomal recessive, G2P) PMID:7479827 PMID:7668252; 2 more
